PMC7924267-media-19.xlsx-up 2-Feature
Homo sapiens, Enrichr library Rummagene signatures

Study: PMC7924267
Set type: gene sets mined from supplementary tables of open-access papers
Resource: https://rummagene.com/

Labelled up (1217):
ABCA2, ABCB1, ABCD3, ABHD17A, ABHD17B, ABHD2, ABI1, ABI3, ABR, ABTB1, ABTB2, ACADVL, ACAP2, ACBD5, ACSS1, ACTN4, ADAM10, ADAM28, ADAM8, ADAMTS10, ADAMTS14, ADAP1, ADCY7, ADCY9, ADD1,
ADD3, ADGRE2, ADGRE5, ADGRG1, ADGRG3, ADGRG5, ADHFE1, ADIPOR2, ADRB2, AGAP1, AGK, AGO4, AGPAT4, AGTPBP1, AHDC1, AJM1, AK9, AKAP13, AKAP5, AKAP7, AKNA, AKR1C1, AKR1C2, AKR1C3, AKR1C4,
AKT3, ALKBH3, ANKRD44, ANTKMT, ANXA4, AOAH, AOPEP, AP3B1, APBA2, APC, APMAP, APOBEC3B, APOBEC3D, APOBEC3F, APOBEC3G, APOBEC3H, APOL6, ARAP1, ARAP2, ARB2A, AREG, AREL1, ARFGAP3, ARFIP1, ARHGAP1,
ARHGAP10, ARHGAP26, ARHGAP30, ARHGAP42, ARHGAP8, ARHGAP9, ARHGEF1, ARHGEF28, ARHGEF3, ARHGEF9, ARID1A, ARID1B, ARID4B, ARIH2, ARL15, ARL4C, ARPC2, ARPC5L, ARRB1, ARSG, ARVCF, ASCC1, ASCL2, ASPSCR1, ATAD2B,
ATE1, ATF7IP, ATG16L2, ATG4D, ATM, ATOSB, ATP10A, ATP11C, ATP1B3, ATP8A1, ATP8B1, ATP8B4, ATXN7L1, AUH, AUTS2, AXIN1, B3GAT1, B4GALT1, B4GALT4, B4GALT5, B4GALT6, BAALC, BANP, BAZ2B, BBS9,
BCAS3, BCL2L1, BCL9L, BCR, BIN1, BIN2, BIRC6, BMAL1, BMERB1, BNC2, BPGM, BPTF, BRD10, BRD7, BTN2A1, BTN2A2, BTN2A3P, C1GALT1, CA13, CA3, CACNA2D2, CAPN15, CAPN2, CAPS2, CARD11,
CARMIL3, CARNS1, CASP4, CASP5, CAST, CBLB, CBR4, CBX7, CCDC102A, CCDC146, CCDC69, CCDC88C, CCL18, CCL3, CCL3L1, CCL3L3, CCL4, CCL4L1, CCL4L2, CCL5, CCM2, CCND2, CCND3, CCNJL, CCNY,
CCR9, CD160, CD226, CD244, CD247, CD300A, CD38, CD47, CD48, CD53, CD7, CDC42SE1, CDH4, CDHR3, CDK11A, CDK11B, CDK13, CDK17, CDKAL1, CDKN2C, CDKN2D, CDYL, CELF2, CEMIP2, CEP126,
CEP78, CEPT1, CERCAM, CERS4, CERS6, CFAP97D2, CFLAR, CHAF1B, CHD6, CHD9, CHIC1, CHST11, CHST12, CHST2, CHSY3, CLASP1, CLASP2, CLEC2D, CLIC3, CMC1, CMIP, CMKLR1, CNOT4, COLQ, COPB2,
COPG1, CPLANE1, CPQ, CPT1A, CRADD, CREBBP, CRPPA, CSK, CSNK1D, CSNK1G2, CST7, CTAGE1, CTAGE15, CTAGE4, CTAGE6, CTAGE8, CTAGE9, CTBP1, CTBP2, CTDSP1, CTNNA1, CTSC, CTSW, CUL3, CWC25,
CX3CR1, CXCR2, CXXC4, CXXC5, CYB5B, CYBA, CYFIP2, CYRIA, CYRIB, CYSLTR2, CYTH1, CYTH4, DAB1, DAPK1, DCAF5, DCPS, DDX54, DDX60, DECR1, DENND10, DENND10P1, DENND1A, DENND1C, DENND2D, DENND3,
DENND4C, DENND6A, DERA, DGKD, DGKK, DGKQ, DGKZ, DHRS3, DHRS7, DHX32, DIAPH1, DIP2A, DLG5, DNAH1, DNAJB14, DNAJC1, DNM2, DOCK10, DOCK11, DOCK5, DOK2, DOP1B, DPEP2, DPP9, DPY19L1,
DPYD, DRAP1, DRAXIN, DTHD1, DTNBP1, DUOX1, DUSP2, DYM, DYRK1A, E2F5, EBP, EEIG2, EFHD2, EFNA5, EFR3A, EHMT1, EIF2AK2, EIF4G3, ELF2, ELF4, ELOVL6, EML2, ENC1, ENPP4, ENPP5,
EOMES, EPB41L4A, EPDR1, EPG5, EPS15L1, EPSTI1, ERBB2, ERBIN, ERGIC1, ESR2, ESYT2, ETFA, ETNK1, ETS1, EVA1C, EVL, EXOC4, F2R, F2RL2, FADS1, FAF1, FAM117A, FAM169A, FAM228B, FAM3C,
FANCC, FAR1, FASLG, FBXL17, FBXW5, FCGR2A, FCGR2B, FCGR2C, FCGR3A, FCGR3B, FCRL3, FCRL5, FCRL6, FCRLB, FDPS, FER, FERMT3, FES, FGD3, FGR, FHIP1B, FIG4, FLI1, FLNA, FMNL1,
FMO5, FNDC3B, FOSL2, FOXN3, FOXO3, FRMD3, FRY, FSD1, FUS, FYN, GAB3, GABARAPL1, GABARAPL3, GAK, GALC, GALNT10, GALNT2, GALNT3, GAS7, GATAD1, GATAD2A, GBP1, GBP2, GBP3, GCH1,
GCLC, GFOD1, GIPR, GK5, GLIPR2, GLRX, GNAL, GNG2, GNPTAB, GOLIM4, GOLM1, GPATCH8, GPCPD1, GPD2, GPR153, GPR174, GPR65, GRIK4, GRK5, GSAP, GSE1, GSK3B, GSR, GTF3C1, GXYLT1,
GZMA, GZMB, GZMH, GZMM, H1-3, HAVCR2, HDAC10, HDAC4, HDAC8, HDAC9, HDDC2, HDGFL3, HDX, HEG1, HELZ, HELZ2, HERC1, HERC6, HEXIM1, HIPK1, HIPK2, HIRA, HIVEP3, HLCS, HMGN3,
HOXB2, HOXB3, HSCB, HSD11B1, HSH2D, HTT, ICAM2, ID2, IDNK, IFFO1, IFI44L, IFIT2, IFIT3, IFNG, IGF1R, IGF2R, IGFBP7, IKZF2, IKZF3, IL12RB2, IL18RAP, IL19, IL2RB, ILK, ILKAP,
ILRUN, INPP4A, INPP5A, INPP5B, INPP5D, IQGAP1, IQGAP2, IQSEC1, IRAG2, IRF1, IRF7, IRF8, ISG20, ITCH, ITGA4, ITGAD, ITGAL, ITGAM, ITGAX, ITGB2, ITGB7, ITPK1, ITPR2, ITPRIP, IVNS1ABP,
JADE2, JAK1, JAKMIP2, JARID2, JAZF1, KANSL1, KAT2B, KAT6B, KAZN, KCNAB2, KCNQ5, KCTD10, KCTD9, KDM2A, KDM2B, KDM4C, KDM6A, KIF13B, KIF19, KIFAP3, KIFC3, KIR2DL1, KIR2DL2, KIR2DL3, KIR2DL4,
KIR2DL5A, KIR2DL5B, KIR2DP1, KIR2DS1, KIR2DS2, KIR2DS3, KIR2DS4, KIR2DS5, KIR3DL1, KIR3DL2, KIR3DL3, KIR3DP1, KIR3DS1, KLF12, KLF13, KLF2, KLF3, KLHDC4, KLHL4, KLRB1, KLRC1, KLRC2, KLRC4, KLRC4-KLRK1, KLRD1,
KLRK1, KRIT1, KRT72, KRT73, L3MBTL4, LAIR1, LAIR2, LASP1, LAT2, LATS2, LAX1, LCLAT1, LCOR, LCORL, LCP1, LGR6, LILRA1, LILRA2, LILRA3, LILRA4, LILRA6, LILRB1, LILRB2, LILRB5, LIM2,
LIMD1, LIMK1, LINGO2, LIPC, LITAF, LLGL2, LMBRD1, LMO4, LMTK1, LNPEP, LPAR6, LPCAT1, LPGAT1, LPP, LRCH3, LRFN2, LRP4, LRRC27, LRRC43, LSS, LYN, LYST, LZTFL1, MACF1, MADD,
MAGED1, MAN1A1, MAP2K3, MAP3K7, MAP3K8, MAP4K5, MAPK1, MAPK14, MAPKAPK2, MAPRE2, MARCHF3, MAST3, MATK, MBD5, MBNL1, MBNL3, MBP, MCF2, MCM8, MCTP2, MDGA1, MECP2, MED15, MED27, MEF2D,
MEGF9, METRNL, MEX3C, MGAM, MIA2, MICU2, MIDN, MINDY2, MKRN3, MLC1, MLLT11, MLLT6, MMP23B, MMP24, MNAT1, MNDA, MON2, MORC3, MRE11, MRPS9, MTERF1, MTHFS, MTMR12, MTMR2, MTSS1,
MVD, MYBL1, MYLIP, MYO15B, MYO1F, MYO1G, MYO3B, MYO6, MYO9B, MYOM2, MYRF, NACC2, NCALD, NCAM1, NCOA1, NCOA2, NCOR1, NCR1, NCR3, NDUFB9, NDUFV1, NECTIN1, NEDD9, NEIL1, NF1,
NFAT5, NFATC2, NFATC2IP, NFATC3, NFE2L2, NFIL3, NGLY1, NHERF1, NHSL2, NIPAL2, NKG7, NLRP2, NLRP7, NMUR1, NOL4L, NOTCH1, NOTCH2, NPC1, NPRL3, NR2C2, NR6A1, NSMCE4A, NSUN3, NT5C, NT5C2,
NTNG2, NUAK1, NUAK2, NUBPL, NUMA1, OAS1, OAS2, OFD1, OPHN1, OSBPL2, OSBPL5, OSTF1, PABIR2, PAFAH2, PAN3, PARN, PARP14, PARP4, PARP8, PARP9, PATL2, PAXX, PBX3, PCCB, PCED1A,
PCMTD1, PCNT, PCNX4, PCSK7, PDE4A, PDE4D, PDGFD, PDGFRB, PDIA3, PDZD4, PEAK1, PELI2, PEX14, PGPEP1, PHF20, PHF21A, PHLDB2, PIAS1, PICALM, PIGK, PIGX, PIK3AP1, PIK3C2A, PIK3CG, PIK3R1,
PIK3R5, PILRB, PIM1, PIP4K2A, PIP5K1C, PITPNC1, PITPNM2, PJA2, PKN1, PLAAT3, PLAC8, PLCB1, PLCB2, PLCG2, PLCL2, PLCXD2, PLD1, PLEK, PLEKHA1, PLEKHA2, PLEKHF1, PLEKHG3, PLEKHM1, PLXNA4, PNKP,
POFUT4, POLR2B, PPIL2, PPM1B, PPM1L, PPP1R12A, PPP1R9A, PPP2R2B, PPP2R5A, PPP2R5C, PPP2R5E, PPP3CA, PPP3CC, PPP6R1, PPP6R3, PREX1, PRF1, PRIM2, PRKACB, PRKAG2, PRKCB, PRKCE, PRKCH, PRKCQ, PRKD3,
PRKX, PRKY, PRMT2, PRPF38B, PRR5, PRR5L, PRSS23, PSD4, PSMB9, PSME4, PSTPIP2, PTCH1, PTGDR, PTGER2, PTGER4, PTK2B, PTPN12, PTPN18, PTPN2, PTPN4, PTPRA, PTPRC, PTPRE, PTPRJ, PUDP,
PUS10, PXN, PYHIN1, QKI, QSER1, RAB11FIP3, RAB27B, RAB29, RAB2A, RAB37, RAB38, RAB7A, RAB8B, RAB9A, RABGAP1L, RABL2A, RABL2B, RAD23B, RAD9A, RAI1, RALBP1, RALGDS, RAMP1, RAP1B, RAP1BL,
RAP1GAP2, RAP2A, RAP2B, RAPGEF1, RASA2, RASA3, RASGEF1A, RASGRP2, RASSF1, RASSF4, RASSF5, RBFOX3, RBM38, RBM39, RBM4B, RC3H1, RCBTB2, REL, RERE, RETREG3, RFTN1, RGS17, RGS19, RGS3, RGS9,
RHBDF2, RHOBTB3, RHOQ, RIN3, RIPOR2, RMC1, RMDN2, RMDN3, RNF115, RNF125, RNF126, RNF130, RNF166, RNF167, RNF168, RNF213, RNF220, ROCK1, RORB, RPA2, RPE, RPEL1, RPS6KA1, RPS6KC1, RPTOR,
RRAS2, RRBP1, RSBN1L, RSRP1, RTP4, RUNX1, RUNX3, RYK, S1PR5, SACM1L, SAMD3, SAMD9L, SAMHD1, SASH3, SATB2, SBF2, SBK1, SCAF11, SCAF8, SCLT1, SEC14L1, SEC24C, SEPTIN7, SERPINB6, SERPINH1,
SESN1, SESTD1, SETBP1, SETD3, SETX, SFT2D1, SFXN5, SGCD, SGPP1, SGSM1, SH2B3, SH2D1B, SH2D2A, SH2D3C, SH3BGRL, SH3BP2, SH3BP5, SH3KBP1, SHFL, SIDT1, SIGIRR, SIPA1, SIRT2, SKAP1, SKAP2,
SLA, SLA2, SLAMF7, SLC10A7, SLC12A7, SLC14A1, SLC14A2, SLC15A4, SLC16A6, SLC1A4, SLC1A7, SLC20A1, SLC25A20, SLC25A42, SLC27A3, SLC2A1, SLC2A13, SLC30A4, SLC35D4, SLC39A7, SLC44A2, SLC4A4, SLC4A8, SLCO3A1, SLCO4C1,
SLFN11, SLFN12, SLFN12L, SLFN13, SLFN5, SLTM, SMAD2, SMAD5, SMYD3, SNRK, SNTB1, SNX14, SNX18, SORL1, SOS1, SOS2, SOX13, SP100, SP4, SPATA9, SPECC1, SPG11, SPIDR, SPIRE2, SPON2,
SPOPL, SPPL2A, SPTBN5, SPTLC2, SRBD1, SRGN, SRPK2, SRRM2, SRSF11, SSBP3, SSBP4, SSH1, SSH2, SSH3, SSX2IP, ST3GAL2, ST3GAL4, ST6GAL1, ST8SIA4, ST8SIA6, STARD3NL, STARD4, STARD7, STAT4, STAU2,
STIM1, STIM2, STK10, STK26, STK38, STK39, STRN, STX7, STX8, SUCLG2, SUGP2, SULT1B1, SUMF1, SUN2, SUPT4H1, SUSD1, SUSD6, SYCP3, SYK, SYNE1, SYNE2, SYNGR1, SYTL1, SYTL2, SYTL3,
TADA3, TAF1, TAF1L, TAF7, TAGAP, TANC2, TANGO2, TAOK3, TAP1, TASP1, TBC1D19, TBC1D22A, TBC1D30, TBC1D31, TBC1D5, TBKBP1, TBL1X, TBL1Y, TBX21, TBXAS1, TCF12, TCF25, TCTA, TENM1, TENT2,
TENT4B, TENT5A, TERF1, TET2, TET3, TFDP2, TFEB, TG, TGFB1, TGFBR1, TGFBR3, THEMIS2, TKTL1, TLE1, TLE4, TM6SF1, TMC8, TMCC3, TMED1, TMEM117, TMEM127, TMEM131L, TMEM135, TMEM163, TMEM181,
TMEM182, TMEM229B, TMEM71, TNFRSF14, TNFRSF18, TNFRSF1A, TNFRSF1B, TNIK, TNRC18, TNRC6B, TNRC6C, TOGARAM2, TOP2B, TOX, TPST2, TRANK1, TRAPPC10, TRAPPC2, TRAPPC9, TRERF1, TRIM11, TRIM33, TRIM56, TRIO, TRPC3,
TSC22D1, TSEN54, TSHZ3, TSPAN14, TSPAN2, TSPAN32, TSPOAP1, TTC13, TTC16, TTC22, TTC38, TTLL3, TUT7, TXK, TXNDC16, TYROBP, TYW1, TYW1B, UBE2E3, UBR2, UCHL5, UEVLD, UHMK1, ULK2, USB1,
USF3, USO1, USP15, USP24, USP28, USP47, UST, UTRN, UVRAG, UVSSA, VANGL1, VASP, VAV3, VCL, VIPR2, VIRMA, VPS13B, VPS13C, VPS26A, VPS29, VPS37B, VRK2, WDPCP, WDR35, WDR37,
WDR41, WDR7, WDR70, WDSUB1, WDTC1, WHAMM, WIPI1, WWOX, XAF1, XPNPEP1, XYLT1, YAF2, YARS1, YES1, YPEL1, ZAP70, ZBP1, ZBTB16, ZBTB37, ZBTB4, ZBTB44, ZBTB7A, ZCCHC17, ZDHHC14, ZDHHC20,
ZEB2, ZFAND3, ZFPM1, ZHX2, ZMAT4, ZMYND11, ZMYND8, ZNF22, ZNF260, ZNF276, ZNF365, ZNF516, ZNF710, ZNF786, ZNF827, ZNF880, ZNRF2
